microRNA set: ETV7
Species: Homo sapiens
Database: miEAA, miRTarBase mature

microRNAs (20):
hsa-miR-1227-3p, hsa-miR-6499-3p, hsa-miR-922, hsa-miR-4450, hsa-miR-152-3p, hsa-miR-4695-5p, hsa-miR-542-5p, hsa-miR-6840-3p, hsa-miR-1-3p, hsa-miR-148a-3p, hsa-miR-483-5p, hsa-miR-4530, hsa-miR-665, hsa-miR-455-3p, hsa-miR-4537, hsa-miR-495-5p, hsa-miR-6516-5p, hsa-miR-6811-5p, hsa-miR-6511b-5p, hsa-miR-148b-3p
